# Alveolar type II (ATII) cell, Lung, Small Cell Lung Cancer

Organism: Mus musculus
Source: CellMarker 2.0
Tissue: Lung
Condition: Small Cell Lung Cancer

Marker genes (2):
- Lyz2 (lysozyme 2): experiment (PMID 33531375)
- Cd74 (CD74 antigen (invariant polypeptide of major histocompatibility complex, class II antigen-associated)): experiment (PMID 33531375)

Cell Ontology: CL:0002063
Papers: Fragmentation of Small-Cell Lung Cancer Regulatory States in Heterotypic Microenvironments. Cancer research 2021 (PMID 33531375)
